Organism: Mus musculus
Source: MSigDB 2026.2.Mm, Mammalian Phenotype Ontology

Members (111):
Hpgds, Col7a1, Fign, Sod1, Adamts10, Porcn, Krt4, Lyst, Ptch2, Brd4, Sharpin, Ctnnb1, Braf, Runx2, Trp63, Edar, Ripk1, Ten1, Ifih1, Rhbdf2, Ptges3, Twist2, Dsg4, Socs2, Ppp2r5a,
Lum, Lmna, Il22, Col3a1, Rabgef1, Ctse, Adam17, Bub1b, Mia3, Rxra, Fgfr2, Rgn, Tnfaip3, Ttc7, Tgfa, Trp53, Mpzl3, Ptgds, Efemp2, Traf6, Scg5, Asl, Tbk1, Thbs1, Col1a1,
Ctsl, Eda, Hsd3b6, Polb, Cdsn, Slc39a13, Col5a1, Relb, Dpt, Awat2, Rassf9, Far2, Dcn, Ptch1, Hr, Acer1, Shh, Edaradd, Col1a2, Cbs, Adamts17, Stim1, Emilin1, Acp2, Naxd,
Raf1, P3h1, Cst6, Plec, Gorab, Cidea, Itgb2, Ltbp4, Soat1, Cyp7a1, Vcan, Egr1, Ptgdr, Ash1l, Zap70, Rag1, Zfp469, Flt4, Awat1, Ryr1, Pnn, Fbn1, Cd19, Slc27a4, Dsc1,
Scd1, Il1rn, Zdhhc13, Bgn, Bmal1, Uros, Ppp1r13l, Col5a2, Chst14, Jak1, Vdr

Gene list: MP_ABNORMAL_DERMAL_LAYER_MORPHOLOGY
any structural anomaly or atypical condition of the dermal layer of the skin
Exact source: MP:0001243
